purine ribonucleoside triphosphate binding (GO:0035639)
Caenorhabditis elegans, WormEnrichr library Coexpression Predicted GO Molecular Function 2018

Set type: genes predicted for the term from their co-expression with genes already linked to it

Genes (120):
- eel-1 (HECT-type E3 ubiquitin transferase)
- chd-3 (Chromodomain-helicase-DNA-binding protein 3 homolog)
- dlg-1 (Disks large homolog 1)
- daf-19 (RFX-like transcription factor daf-19)
- ogt-1 (UDP-N-acetylglucosamine--peptide N-acetylglucosaminyltransferase;protein O-GlcNAc transferase)
- rpm-1 (E3 ubiquitin-protein ligase rpm-1)
- dnc-1 (Dynactin subunit 1;Dynein associated protein domain-containing protein)
- unc-73 (CRAL-TRIO domain-containing protein;DH domain-containing protein;Rho guanine nucleotide exchange factor 26;Triple functional domain protein)
- ZK524.4 (SNF-related serine/threonine-protein kinase)
- cap-1 (F-actin-capping protein subunit alpha)
- unc-71 (Disintegrin and metalloproteinase domain-containing protein unc-71)
- zfp-1 (Zinc finger protein zfp-1)
- T04C9.1 (Rho GTPase-activating protein 26;SH3 domain-containing protein)
- efn-4 (Ephrin-4)
- osm-3 (Osmotic avoidance abnormal protein 3)
- sam-10 (Single-stranded DNA-binding protein homolog sam-10)
- ldb-1 (LIM domain-binding protein 1;LIM interaction domain-containing protein)
- dpy-27 (Chromosome condensation protein dpy-27)
- ssl-1 (Helicase ssl-1)
- scc-3 (Cohesin subunit scc-3)
- tbc-20 (Rab-GAP TBC domain-containing protein)
- Y92H12BM.1 (WW domain-containing protein)
- jnk-1 (Stress-activated protein kinase jnk-1)
- hpo-11 (Protein kinase domain-containing protein)
- klc-2 (Kinesin light chain)
- rga-4 (Rho-GAP domain-containing protein)
- magi-1 (Guanylate kinase;Membrane-associated guanylate kinase, WW and PDZ domain-containing protein 2;PDZ domain-containing protein)
- taf-2 (Transcription initiation factor TFIID subunit 2)
- jmjd-2 (Lysine-specific demethylase 4)
- unc-18 (Acetylcholine regulator unc-18)
- daf-8 (Smad protein daf-8)
- rin-1 (Protein kinase domain-containing protein;Protein sprint;Rab-GAP TBC domain-containing protein;SH2 domain-containing protein;TLDc domain-containing protein;VPS9 domain-containing protein)
- unc-2 (Voltage-dependent calcium channel type A subunit alpha-1)
- madd-2 (E3 ubiquitin-protein ligase TRIM9)
- hsp-90 (Heat shock protein 90)
- nhl-2 (B box-type domain-containing protein)
- gop-1 (Protein CLEC16A homolog)
- gex-2 (Cytoplasmic FMR1-interacting protein homolog)
- lgl-1 (Lethal giant larvae homologue 2 domain-containing protein)
- lat-1 (Latrophilin-like protein 1)
- sor-1 (Sop-2-related protein 1)
- syd-2 (Liprin-alpha)
- him-1 (Structural maintenance of chromosomes protein 1)
- pkn-1 (protein kinase C)
- lin-17 (Frizzled-4)
- mtm-1 (Phosphatidylinositol-3,5-bisphosphate 3-phosphatase mtm-1)
- snx-27 (Sorting nexin-27)
- unc-16 (JNK-interacting protein)
- dhhc-8 (Palmitoyltransferase)
- F47G4.4 (WD_REPEATS_REGION domain-containing protein)
- clh-5 (Chloride channel protein)
- zyg-8 (Serine/threonine-protein kinase zyg-8)
- tbc-8 (Rab GTPase-activating protein tbc-8)
- csk-1 (Serine-threonine/tyrosine-protein kinase catalytic domain-containing protein;Tyrosine-protein kinase csk-1)
- mapk-15 (Mitogen-activated protein kinase 15)
- set-26 (Histone-lysine N-methyltransferase set-26)
- rho-1 (Ras-like GTP-binding protein rhoA)
- moc-1 (MoaB/Mog domain-containing protein)
- depd-5 (DEP domain-containing protein)
- wnk-1 (Serine/threonine-protein kinase WNK)
- nsf-1 (Vesicle-fusing ATPase)
- unc-32 (V-type proton ATPase 116 kDa subunit a 1)
- set-16 (PHD-type domain-containing protein)
- cmtr-1 (Cap-specific mRNA (nucleoside-2'-O-)-methyltransferase 1)
- prp-8 (Pre-mRNA-splicing factor 8 homolog)
- nono-1 (NOPS domain-containing protein;RRM domain-containing protein)
- zer-1 (Zyg eleven-related protein 1)
- vab-1 (Ephrin receptor 1)
- let-92 (Serine/threonine-protein phosphatase 2A catalytic subunit)
- skn-1 (BZIP domain-containing protein;Protein skinhead-1)
- hmp-1 (Alpha-catenin-like protein hmp-1;Vinculin)
- plx-1 (Sema domain-containing protein)
- ptp-3 (Tyrosine-protein phosphatase Lar-like;protein-tyrosine-phosphatase)
- syd-1 (Rho GTPase-activating protein syd-1)
- figl-1 (AAA domain-containing protein;Fidgetin-like protein 1;Spastin/Vps4 C-terminal domain-containing protein)
- met-2 (Histone-lysine N-methyltransferase met-2)
- pig-1 (Maternal embryonic leucine zipper kinase)
- tbc-13 (TBC1 domain family member 13)
- cam-1 (Tyrosine-protein kinase receptor cam-1)
- rgr-1 (Mediator of RNA polymerase II transcription subunit 14)
- npp-10 (Nuclear pore complex protein Nup98)
- cbp-1 (Protein cbp-1)
- par-1 (Serine/threonine-protein kinase par-1)
- ama-1 (DNA-directed RNA polymerase II subunit RPB1)
- pmr-1 (Calcium-transporting ATPase)
- pcf-11 (CID domain-containing protein;Polyadenylation and cleavage factor homolog 11)
- vbh-1 (RNA helicase)
- atf-7 (Transcription factor atf-7)
- algn-9 (Alpha-1,2-mannosyltransferase algn-9)
- src-1 (Tyrosine protein-kinase src-1)
- phka-1 (Phosphorylase b kinase regulatory subunit;putative phosphorylase b kinase regulatory subunit alpha)
- cdc-25.2 (M-phase inducer phosphatase;M-phase inducer phosphatase cdc-25.2)
- hbl-1 (C2H2-type domain-containing protein;Hunchback-like protein)
- aap-1 (SH2 domain-containing protein)
- trr-1 (Transcription-associated protein 1)
- sma-9 (Transcription factor sma-9)
- npp-7 (RanBP2-type domain-containing protein)
- unc-5 (Netrin receptor unc-5)
- hmp-2 (Armadillo/beta-catenin-like repeat protein;Beta-catenin-like protein hmp-2)
- spk-1 (Serine/threonine-protein kinase spk-1)
- rga-9 (Rho-GAP domain-containing protein)
- gsp-2 (Serine/threonine-protein phosphatase PP1-beta)
- hrpa-1 (Heterogeneous nuclear ribonucleoprotein A1)
- dyn-1 (Dynamin)
- mel-11 (cGMP-dependent protein kinase interacting domain-containing protein)
- B0198.3 (Protein kinase domain-containing protein)
- sup-26 (RRM domain-containing protein)
- let-526 (ARID domain-containing protein)
- dhc-1 (Dynein heavy chain, cytoplasmic)
- aars-2 (Alanine--tRNA ligase, cytoplasmic)
- ceh-44 (Homeobox protein cut-like ceh-44)
- phkb-1 (Phosphorylase b kinase regulatory subunit)
- apc-17 (Anaphase-promoting complex subunit 1)
- ani-1 (Anillin-like protein 1)
- tbc-11 (Rab GTPase-activating protein tbc-11)
- egl-27 (Egg-laying defective protein 27;GATA-type domain-containing protein)
- zyg-9 (Zygote defective protein 9)
- snrp-200 (U5 small nuclear ribonucleoprotein 200 kDa helicase)
- laf-1 (ATP-dependent RNA helicase laf-1)
- snf-1 (Sodium: Neurotransmitter symporter Family)
